omega-amidase activity
Candida albicans SC5314, Gene Ontology annotations

Catalysis of the reaction: a monoamide of a dicarboxylic acid + H2O = a dicarboxylate + NH4+. Substrates include 2-oxosuccinamate and 2-oxoglutaramate, which get converted to oxaloacetate and 2-oxoglutarate, respectively.

Identifier: GO:0050152
Synonyms: w-amidase activity
Parent terms: is a hydrolase activity, acting on carbon-nitrogen (but not peptide) bonds, in linear amides
Aspect: molecular function
Evidence codes: IBA biological aspect of ancestor

Genes annotated directly (1):
- NIT3 (putative hydrolase): enables, IBA
